# NFATC1 (nuclear factor of activated T cells 1)

Organism: Homo sapiens
Source: ChEA3 tissue library, cervix
Content: genes co-expressed with the factor in samples of this tissue

Co-expressed genes (300):
IGLV3-19, IGHV3-21, IGLV2-23, IGHV1-69-2, IGLV3-21, IGKV2-24, IGHV3-48, IGHV3-23, IGLV8-61, IGHV3-74, IGKV1-39, COL18A1, RP11-231N9.1, IGHA2, ITPKB, IGHV4-39, IGHV3-63, IGHV4-34, IGLC2, IGHV3-49, GPR174, IGHV3-43, IGHV3-7, IGLV1-40, IGLJ3,
ADAMTS4, IGHV6-1, IGLV4-3, IGHV3-72, SOD3, IGHV3-62, IGHV4-59, TRAJ38, IGHV3-6, IGHV3OR16-8, HBA2, IGHJ2, TRBJ1-5, TRAJ29, RP11-120K18.3, IGHV4-28, RP11-294C11.2, IGHG2, TRBJ1-6, EBF4, IGFBP5, XAGE1A, IGLV2-14, IGLV1-44, IGKV2-29,
IGLV2-8, LGALS7, IGHV3-73, IGKV2-28, IGKV3-20, IGHV1-14, IGLV6-57, IGHG1, SLC17A9, IGHV3-33, ZAP70, IGLV1-47, C2CD4B, HAPLN3, LLNLF-176F2.1, CH17-224D4.1, IGHV1-67, CD5, IGHV3-60, PPP1R16B, IGHJ3P, AC233755.2, IGKV1-8, IGHV3OR16-9, IGHV2-5,
TRBV20-1, GIMAP3P, RP11-293F5.8, IGHV3-15, FCGBP, IGLV7-43, CH17-60O17.7, CALB2, LCN6, CRISPLD2, IGHV4-55, IGHV3-11, STAB1, PPEF2, STK40, IGHV3-71, TNXB, CD3E, COL13A1, TRBV5-1, IGHJ2P, PLLP, IGHV1-58, HLA-E, ESAM,
PAX7, TAMALIN, PTGDS, IGLV1-36, PTP4A3, SECTM1, IGLV4-69, CSF3, VWA1, IGLV1-51, TRBV15, AC233755.1, PTX3, EFS, IGLL5, CH17-224D4.2, LLNLF-173C4.2, C11orf96, TRAJ13, IGHV3-13, TRBJ1-4, IGLV3-27, IGHV3-30, TMC8, CERS3,
IGHM, IGKV3D-11, IGLV5-45, IGHV1-3, GPR15, NOTCH3, RP11-1094M14.8, TRBJ2-7, ADAM8, IGHV4-4, IGHV5-51, TRAJ6, IGLV3-25, IGLV3-10, SLC22A17, IGKV6D-21, HCG4P11, RP11-91J3.1, GFRA2, BASP1P1, IGLV3-1, ADAMTS2, IGLV2-11, TRAJ19, IGHV4-61,
RASAL3, IGKV3-15, RP11-428I12.1, NRSN1, IGHV1-18, IGHV1OR15-9, HIC1, STUM, IGHV3-53, CD93, AL513122.2, AKR1E2, AL049829.1, IGHV1-24, ABCA13, ARID5A, DUOX1, TRAJ50, HBA1, CASZ1, EPHB3, IGKV2D-30, KRT15, RELB, SPOCK2,
RP11-731D1.3, TRAJ46, SHC2, IGLC1, IGHV3-52, TRPV4, TGM2, PRDX3P4, PLEKHO2, TRBV19, ENPP7P12, TP73, TNFRSF4, H4C13, TRBV6-6, IGHV1OR15-2, TRAV26-2, PIGR, TRAJ7, IGKV2OR22-4, H3C11, ZNF516, CD6, TNS1, TRBV2,
PML, SELE, C1QC, GPSM3, VCAM1, GIMAP1-GIMAP5, TRBJ1-2, NFATC2, HLA-B, TRBV18, GRAP2, TMPRSS11A, SPSB1, TRAJ36, TIFAB, SCN5A, LIMD2, ACSS1, AQP1, TOLLIP, MYO9B, TRAJ9, IGHV3-38, RFTN1, TRAV21,
UBA7, IGHV3OR16-7, TRBV6-7, PDLIM4, ZDHHC1, ROBO3, IGKV3-11, APLNR, IL34, BPIFA3, GAS7, DTX2P1, IGHJ1, MGAT1, HEYL, PKP1, TRANK1, TNFRSF14, IGHV1-46, ZFP36, IGLC3, TNC, IGHA1, ITGA7, VANGL2,
TRBV4-1, SCARF2, CEACAM21, CX3CL1, TRAJ5, KDM6B, IGHV3-35, NTRK2, RP11-744O11.2, APOL1, CD7, C1QA, FOSL2, CPNE5, IGHJ4, JAK3, H4C6, PLEKHG5, FGFR1, CLDN4, ADAMTS9, IGLV9-49, TAFA5, DMRT2, PEBP1P3,
DYSF, TRBV9, NOTCH1, TRBV24-1, DTX2, ARHGAP31, HS3ST4, SIT1, KCNA5, ACKR1, GBP6, RPL32P1, WDR91, WDFY4, IGKV3D-20, MYO3A, OR2I1, MXRA5, PFKFB3, IGHV3OR15-7, FLNC, TAP1, IGHJ3, LMNA, RP11-43D4.2
